Disease: hemoglobin C disease
Species: Xenopus tropicalis
Database: Alliance of Genome Resources disease annotations
Description: A disease characterized by compensated hemolysis with a normal hemoglobin level or a mild to moderate anemia. There may be intermittent abdominal discomfort, splenomegaly, and slight jaundice.
Identifier: DOID:2859
Synonyms: Hb-C disease; hemoglobin C; hemoglobin C diseases
Parent terms: is a hemoglobinopathy
Evidence codes: IEA electronic annotation

Associated genes (5):
- hbe1 (hemoglobin subunit epsilon 1): implicated via orthology, IEA based on HBB (Hsa)
- hbe1.2 (hemoglobin subunit epsilon gene 2): implicated via orthology, IEA based on HBB (Hsa)
- hbg2 (hemoglobin subunit gamma 2): implicated via orthology, IEA based on HBB (Hsa)
- LOC101735171 (hemoglobin subunit beta-2): implicated via orthology, IEA based on HBB (Hsa)
- XB5745823 (uncharacterized XB5745823): implicated via orthology, IEA based on HBB (Hsa)
